# Myeloid leukemia

Organism: Homo sapiens
Source: miEAA, MNDR precursor

microRNAs (144):
- hsa-mir-518a-2
- hsa-mir-30c-2
- hsa-mir-512-1
- hsa-mir-519a-1
- hsa-mir-153-2
- hsa-mir-125b-1
- hsa-let-7a-1
- hsa-mir-550a-2
- hsa-mir-550b-1
- hsa-mir-1233-1
- hsa-mir-130b
- hsa-mir-194-1
- hsa-mir-17
- hsa-mir-450a-2
- hsa-mir-133a-1
- hsa-mir-514a-3
- hsa-mir-526a-2
- hsa-mir-103a-1
- hsa-mir-1302-6
- hsa-mir-450a-1
- hsa-mir-30c-1
- hsa-mir-105-1
- hsa-let-7b
- hsa-mir-521-2
- hsa-mir-548a-3
- hsa-mir-512-2
- hsa-let-7e
- hsa-mir-1285-1
- hsa-mir-196a-1
- hsa-mir-1302-3
- hsa-mir-18a
- hsa-mir-1285-2
- hsa-mir-378d-2
- hsa-mir-1302-1
- hsa-mir-23a
- hsa-mir-153-1
- hsa-mir-124-1
- hsa-mir-20a
- hsa-mir-1233-2
- hsa-mir-26a-1
- hsa-mir-1-2
- hsa-mir-7-1
- hsa-mir-16-1
- hsa-mir-92a-1
- hsa-mir-101-1
- hsa-mir-9-3
- hsa-mir-320d-1
- hsa-mir-101-2
- hsa-mir-516a-1
- hsa-mir-135a-2
- hsa-mir-138-1
- hsa-mir-194-2
- hsa-mir-92a-2
- hsa-mir-218-2
- hsa-mir-1302-4
- hsa-mir-941-3
- hsa-mir-103b-2
- hsa-mir-3179-3
- hsa-mir-548d-2
- hsa-mir-181a-2
- hsa-mir-196a-2
- hsa-mir-509-3
- hsa-mir-378d-1
- hsa-mir-329-2
- hsa-mir-19b-2
- hsa-mir-105-2
- hsa-mir-548a-2
- hsa-mir-516b-1
- hsa-mir-514a-2
- hsa-mir-125b-2
- hsa-mir-521-1
- hsa-let-7a-3
- hsa-mir-3179-2
- hsa-mir-526a-1
- hsa-mir-218-1
- hsa-mir-24-1
- hsa-mir-548a-1
- hsa-mir-24-2
- hsa-mir-32
- hsa-mir-181b-1
- hsa-mir-130a
- hsa-mir-181b-2
- hsa-mir-3130-2
- hsa-mir-320b-2
- hsa-mir-138-2
- hsa-mir-550a-3
- hsa-mir-515-2
- hsa-mir-376a-2
- hsa-mir-515-1
- hsa-mir-1-1
- hsa-mir-124-3
- hsa-mir-1302-2
- hsa-mir-19a
- hsa-let-7f-1
- hsa-let-7d
- hsa-mir-7-3
- hsa-mir-941-4
- hsa-mir-199a-2
- hsa-mir-1302-5
- hsa-let-7c
- hsa-mir-550b-2
- hsa-mir-133a-2
- hsa-mir-29b-1
- hsa-mir-513a-2
- hsa-mir-516b-2
- hsa-mir-19b-1
- hsa-mir-181a-1
- hsa-mir-320c-2
- hsa-mir-376a-1
- hsa-mir-509-2
- hsa-let-7f-2
- hsa-mir-124-2
- hsa-mir-9-2
- hsa-mir-320c-1
- hsa-mir-320b-1
- hsa-mir-129-1
- hsa-mir-514a-1
- hsa-mir-1302-7
- hsa-mir-1302-8
- hsa-mir-329-1
- hsa-mir-3130-1
- hsa-mir-3179-1
- hsa-mir-103a-2
- hsa-mir-135a-1
- hsa-mir-129-2
- hsa-mir-103b-1
- hsa-mir-509-1
- hsa-mir-16-2
- hsa-mir-128-2
- hsa-mir-320d-2
- hsa-mir-9-1
- hsa-mir-199a-1
- hsa-mir-7-2
- hsa-mir-548d-1
- hsa-mir-516a-2
- hsa-mir-128-1
- hsa-mir-519a-2
- hsa-let-7a-2
- hsa-mir-26a-2
- hsa-mir-941-1
- hsa-mir-513a-1
- hsa-mir-550a-1
- hsa-mir-29b-2
- hsa-mir-518a-1
